GO term: Cul4-RING E3 ubiquitin ligase complex
Species: Aspergillus nidulans FGSC A4
Database: Gene Ontology annotations
Description: A ubiquitin ligase complex in which a cullin from the Cul4 family and a RING domain protein form the catalytic core; substrate specificity is conferred by an adaptor protein.
Identifier: GO:0080008
Parent terms: is a cullin-RING ubiquitin ligase complex
Aspect: cellular component
Evidence codes: IBA biological aspect of ancestor; IEA electronic annotation

Genes annotated directly (1):
- ANIA_02214 (WD40 repeat domain-containing protein): part of, IEA

Genes annotated directly: part of, IBA (4):
- ANIA_00287 (WD repeat-containing protein)
- ANIA_00319 (uncharacterized protein)
- ANIA_04800 (WD40 repeat domain-containing protein)
- ANIA_10008 (cullin family protein)
